CKAP4 (Homo sapiens): relations recorded in curated interaction databases

CKAP4 interacts with ABL1 (IntAct/BioGRID) [PMID 25852190]; ACBD3 (BioGRID) [PMID 34079125]; ACBD5 (BioGRID) [PMID 34079125]; ACSL3 (BioGRID) [PMID 34079125]; ADCY9 (BioGRID) [PMID 34079125]; ADPGK (BioGRID) [PMID 33961781]; ADRA1D (IntAct/BioGRID) [PMID 18468998]; AGPAT1 (BioGRID) [PMID 33961781, 34079125]; AHCY (IntAct) [PMID 28877994]; AKAP1 (BioGRID) [PMID 32877691, 34079125]; ALDH3A2 (BioGRID) [PMID 34079125]; ANKLE2 (BioGRID) [PMID 34079125]; ANLN (BioGRID) [PMID 31586073]; ANO6 (BioGRID) [PMID 34079125]; ANXA2 (BioGRID) [PMID 35977942]; AP1B1 (BioGRID) [PMID 33961781]; APBB1 (BioGRID) [PMID 34079125]; APBB2 (BioGRID) [PMID 34079125]; APRG1 (IntAct/BioGRID) [PMID 30021884]; ARF1 (BioGRID) [PMID 34079125]; ARF6 (BioGRID) [PMID 34079125]; ARHGAP1 (BioGRID) [PMID 34079125]; ARHGAP21 (BioGRID) [PMID 32203420]; ARHGAP24 (BioGRID) [PMID 36168627]; ARHGAP25 (BioGRID) [PMID 32203420].
CKAP4 interacts with ARHGAP29 (BioGRID) [PMID 32203420]; ARHGAP36 (BioGRID) [PMID 32203420]; ARHGAP39 (BioGRID) [PMID 32203420]; ARHGEF10L (BioGRID) [PMID 32203420]; ARL6IP5 (BioGRID) [PMID 34079125]; ARMC7 (BioGRID) [PMID 26472760]; ARMC8 (BioGRID) [PMID 29911972]; ARMCX3 (BioGRID) [PMID 31536960]; ARRB1 (IntAct/BioGRID) [PMID 17620599]; ASCC2 (IntAct/BioGRID/HPRD) [PMID 16169070]; ATF1 (BioGRID) [PMID 25192599]; ATF4 (BioGRID) [PMID 21988832]; ATG16L1 (BioGRID) [PMID 30196744]; ATL1 (BioGRID) [PMID 34079125]; ATP2A1 (BioGRID) [PMID 33961781, 34079125]; ATP2B1 (BioGRID) [PMID 34079125]; ATP6AP2 (IntAct/BioGRID) [PMID 26496610, 34079125]; AUP1 (BioGRID) [PMID 34079125]; B3GAT1 (BioGRID) [PMID 34079125]; B3GAT3 (IntAct/BioGRID) [PMID 26186194, 28514442, 33961781]; BAG5 (BioGRID) [PMID 32850835]; BCAP31 (BioGRID) [PMID 34079125]; BET1 (IntAct/BioGRID) [PMID 29568061]; BIRC3 (BioGRID) [PMID 30948266]; BMI1 (IntAct/BioGRID) [PMID 34316702].
CKAP4 interacts with BRD7 (BioGRID) [PMID 30940648]; BRD8 (BioGRID) [PMID 31753913]; BRD9 (BioGRID) [PMID 31753913]; C18orf21 (BioGRID) [PMID 33961781]; C2CD2L (BioGRID) [PMID 34079125]; C3AR1 (IntAct/BioGRID) [PMID 28514442]; CA9 (BioGRID) [PMID 28692057]; CALR3 (BioGRID) [PMID 31056421, 34079125]; CALU (BioGRID) [PMID 34079125]; CAMLG (BioGRID) [PMID 34079125]; CANX (IntAct/BioGRID) [PMID 29568061, 34079125, 35271311]; CCDC47 (BioGRID) [PMID 34079125, 35271311]; CCDC6 (BioGRID) [PMID 35384245]; CCDC8 (BioGRID) [PMID 24711643]; CCNF (BioGRID) [PMID 36114006]; CCPG1 (BioGRID) [PMID 34079125]; CCR1 (BioGRID) [PMID 33961781]; CD274 (BioGRID) [PMID 32941674, 36376293]; CDC42 (BioGRID) [PMID 31871319]; CDCA3 (BioGRID) [PMID 34079125]; CDK5RAP3 (BioGRID) [PMID 34079125]; CDKAL1 (BioGRID) [PMID 33961781, 34079125]; CFTR (IntAct) [PMID 36012204]; CHMP7 (BioGRID) [PMID 34079125]; CHRNA9 (IntAct/BioGRID) [PMID 26186194, 28514442, 33961781].
CKAP4 interacts with CIAO1 (BioGRID) [PMID 37689310]; CISD2 (BioGRID) [PMID 34079125]; CIT (BioGRID) [PMID 31586073]; CLCC1 (BioGRID) [PMID 34079125]; CLEC4D (BioGRID) [PMID 34709727]; CLEC4E (BioGRID) [PMID 34709727]; CLMN (BioGRID) [PMID 34079125]; CLN3 (BioGRID) [PMID 20562859]; CLPTM1 (BioGRID) [PMID 34079125]; CMTR1 (BioGRID) [PMID 30320910]; COL1A1 (IntAct) [PMID 26848503]; COLEC10 (IntAct/BioGRID) [PMID 26186194, 28514442, 33961781]; COPB2 (BioGRID) [PMID 34079125]; COPS5 (IntAct/BioGRID) [PMID 21145461]; COX14 (IntAct/BioGRID) [PMID 29568061]; COX4I1 (IntAct/BioGRID) [PMID 29568061, 34079125]; CPSF7 (BioGRID) [PMID 24981860]; CRY2 (BioGRID) [PMID 25756610]; CSNK1E (BioGRID) [PMID 24981860]; CTBP1 (IntAct) [PMID 31041561]; CTSB (BioGRID) [PMID 34709727]; CTSL (BioGRID) [PMID 34709727]; CTSS (BioGRID) [PMID 34709727]; CTTN (IntAct) [PMID 28877994]; CUL3 (IntAct/BioGRID) [PMID 21145461, 35563538].
CKAP4 interacts with CUL7 (BioGRID) [PMID 24711643, 31343991]; CXADR (BioGRID) [PMID 34079125]; CYB5A (BioGRID) [PMID 31536960, 34079125]; CYB5B (BioGRID) [PMID 33961781, 34079125]; CYLD (BioGRID) [PMID 31067453]; CYP2C9 (BioGRID) [PMID 34079125]; DDRGK1 (BioGRID) [PMID 32807901, 34079125]; DDX42 (BioGRID) [PMID 24981860]; DDX54 (BioGRID) [PMID 34079125]; DERL1 (BioGRID) [PMID 34079125]; DHCR7 (BioGRID) [PMID 34079125]; DHFR2 (BioGRID) [PMID 34079125]; DHRS7 (BioGRID) [PMID 34079125]; DIPK2A (IntAct) [PMID 29666759]; DISC1 (IntAct/BioGRID) [PMID 29961565]; DKK1 (BioGRID) [PMID 27322059]; DLST (IntAct/BioGRID) [PMID 29128334]; DNAH7 (IntAct/BioGRID) [PMID 30021884]; DNAJB11 (BioGRID) [PMID 33957083]; DNAJB12 (BioGRID) [PMID 33957083]; DNAJB9 (BioGRID) [PMID 33957083]; DNAJC1 (BioGRID) [PMID 33957083, 34079125]; DNAJC10 (BioGRID) [PMID 33957083]; DNAJC16 (BioGRID) [PMID 33957083]; DNAJC22 (BioGRID) [PMID 33957083].
CKAP4 interacts with DNAJC25 (BioGRID) [PMID 33957083]; DNAJC3 (BioGRID) [PMID 33957083]; DNAJC30 (BioGRID) [PMID 33957083]; DNAJC5B (BioGRID) [PMID 33961781]; DOLPP1 (BioGRID) [PMID 34079125]; DOT1L (BioGRID) [PMID 35850772]; DPP4 (BioGRID) [PMID 34709727]; DSG2 (BioGRID) [PMID 34079125]; DYRK2 (IntAct) [PMID 32707033]; ECT2 (BioGRID) [PMID 22990118, 31586073]; EEF1D (BioGRID) [PMID 33029523]; EFTUD2 (BioGRID) [PMID 28515276]; EGFR (IntAct/BioGRID) [PMID 15657067, 25754235]; EI24 (BioGRID) [PMID 34079125]; EIF2AK2 (BioGRID) [PMID 35271311]; EIF2AK3 (BioGRID) [PMID 34079125]; EIF3CL (BioGRID) [PMID 34079125]; ELAVL1 (BioGRID) [PMID 19322201]; ELOVL2 (BioGRID) [PMID 34079125]; ELOVL5 (BioGRID) [PMID 34079125]; EMC1 (BioGRID) [PMID 27342126]; EMC2 (IntAct/BioGRID) [PMID 26496610, 27342126]; EMC8 (BioGRID) [PMID 34079125]; EMD (BioGRID) [PMID 34079125]; ENO4 (IntAct/BioGRID) [PMID 30021884].
CKAP4 interacts with EP300 (BioGRID) [PMID 33742100]; EPHA10 (IntAct/BioGRID) [PMID 35384245]; EPHA8 (IntAct/BioGRID) [PMID 35384245]; EPHB4 (IntAct/BioGRID) [PMID 35384245]; ERBB3 (IntAct/BioGRID) [PMID 35384245]; ERGIC1 (BioGRID) [PMID 34079125]; ERGIC2 (BioGRID) [PMID 34079125]; ESR1 (BioGRID) [PMID 33731348]; ESR2 (BioGRID) [PMID 29509190]; ESYT1 (BioGRID) [PMID 34079125]; ESYT2 (BioGRID) [PMID 34079125]; EVC2 (IntAct/BioGRID) [PMID 26638075]; EWSR1 (BioGRID) [PMID 24999758]; EZH2 (BioGRID) [PMID 36517590]; FAF2 (BioGRID) [PMID 34079125]; FAM169A (BioGRID) [PMID 34079125]; FAM20C (BioGRID) [PMID 32149426]; FANCD2 (BioGRID) [PMID 31180492]; FBXO28 (IntAct/BioGRID) [PMID 28514442, 33961781, 35271311]; FBXW7 (BioGRID) [PMID 33658012]; FEZ1 (IntAct/BioGRID) [PMID 28514442]; FFAR1 (BioGRID) [PMID 33961781]; FKBP8 (BioGRID) [PMID 32877691, 34079125]; FNDC3A (BioGRID) [PMID 34079125]; FNDC5 (BioGRID) [PMID 33961781].
CKAP4 interacts with FRMD3 (IntAct/BioGRID) [PMID 28514442]; FUNDC1 (BioGRID) [PMID 30591555]; FUS (BioGRID) [PMID 25192599]; FZR1 (BioGRID) [PMID 33306668]; G3BP2 (BioGRID) [PMID 35271311]; GABARAPL2 (IntAct) [PMID 20562859]; GGH (BioGRID) [PMID 33961781]; GGT7 (BioGRID) [PMID 34079125]; GJA1 (BioGRID) [PMID 34079125]; GJD3 (BioGRID) [PMID 34079125]; GOLGA7 (BioGRID) [PMID 33961781]; GOLT1B (IntAct/BioGRID) [PMID 26496610]; GORASP2 (BioGRID) [PMID 34079125]; GPAT3 (BioGRID) [PMID 34079125]; GPAT4 (BioGRID) [PMID 34079125]; GPR151 (BioGRID) [PMID 33961781]; GPR89A (BioGRID) [PMID 34079125]; GPR89B (BioGRID) [PMID 34079125]; GRAMD1A (BioGRID) [PMID 34079125]; GRB7 (BioGRID) [PMID 34718347]; GRIA1 (BioGRID) [PMID 33961781]; H1-2 (IntAct/BioGRID) [PMID 30021884]; H2AC4 (BioGRID) [PMID 34079125]; H2AC8 (BioGRID) [PMID 34079125]; H2BC21 (BioGRID) [PMID 35271311].
CKAP4 interacts with H2BC5 (BioGRID) [PMID 34079125]; H3C1 (BioGRID) [PMID 26527279, 34079125]; H3C10 (BioGRID) [PMID 26527279, 34079125]; H3C11 (BioGRID) [PMID 26527279, 34079125]; H3C12 (BioGRID) [PMID 26527279, 34079125]; H3C2 (BioGRID) [PMID 26527279, 34079125]; H3C3 (BioGRID) [PMID 26527279, 34079125]; H3C4 (BioGRID) [PMID 26527279, 34079125]; H3C6 (BioGRID) [PMID 26527279, 34079125]; H3C7 (BioGRID) [PMID 26527279, 34079125]; H3C8 (BioGRID) [PMID 26527279, 34079125]; H4C1 (BioGRID) [PMID 30804502, 34079125]; H4C11 (BioGRID) [PMID 30804502, 34079125]; H4C12 (BioGRID) [PMID 30804502, 34079125]; H4C13 (BioGRID) [PMID 30804502, 34079125]; H4C14 (BioGRID) [PMID 30804502, 34079125]; H4C15 (BioGRID) [PMID 30804502, 34079125]; H4C16 (BioGRID) [PMID 30804502, 34079125]; H4C2 (BioGRID) [PMID 30804502, 34079125]; H4C3 (BioGRID) [PMID 30804502, 34079125]; H4C4 (BioGRID) [PMID 30804502, 34079125]; H4C5 (BioGRID) [PMID 30804502, 34079125]; H4C6 (BioGRID) [PMID 30804502, 34079125]; H4C8 (BioGRID) [PMID 30804502, 34079125]; H4C9 (BioGRID) [PMID 30804502, 34079125].
CKAP4 interacts with HACD3 (BioGRID) [PMID 35271311]; HAMP (BioGRID) [PMID 21988832]; HAUS7 (IntAct/BioGRID) [PMID 26186194, 28514442]; HDAC2 (BioGRID) [PMID 30737378]; HDGF (BioGRID) [PMID 21907836]; HDLBP (BioGRID) [PMID 36244648]; HEXIM1 (BioGRID) [PMID 29845934]; HLA-C (BioGRID) [PMID 34079125]; HM13 (BioGRID) [PMID 34079125]; HMGCR (BioGRID) [PMID 34079125]; HMOX2 (BioGRID) [PMID 33961781, 34079125]; HRAS (IntAct) [PMID 30194290]; HS2ST1 (IntAct/BioGRID) [PMID 26186194, 28514442, 33961781]; HSD17B11 (BioGRID) [PMID 34079125]; HSD17B12 (BioGRID) [PMID 34079125]; HSD3B7 (BioGRID) [PMID 34079125]; HSPA13 (BioGRID) [PMID 33957083]; HSPA1A (BioGRID) [PMID 34079125]; HSPA1B (BioGRID) [PMID 34079125]; HSPA5 (BioGRID) [PMID 33957083]; HSPA7 (BioGRID) [PMID 34079125]; IGF1R (IntAct/BioGRID) [PMID 35384245]; IGF2R (BioGRID) [PMID 34079125]; INF2 (BioGRID) [PMID 34079125]; INO80 (IntAct/BioGRID) [PMID 30021884].
CKAP4 interacts with INSR (IntAct/BioGRID) [PMID 35384245]; INSRR (IntAct/BioGRID) [PMID 35384245]; INTS4P2 (BioGRID) [PMID 26186194, 28514442]; IPPK (IntAct/BioGRID) [PMID 28514442, 33961781]; ISG15 (BioGRID) [PMID 33024031]; ITFG1 (BioGRID) [PMID 25437307]; ITGB1 (BioGRID) [PMID 34079125]; JAG2 (BioGRID) [PMID 34079125]; JPH1 (BioGRID) [PMID 34079125]; JUN (IntAct) [PMID 25609649]; KCNA10 (IntAct/BioGRID) [PMID 28514442]; KCTD10 (BioGRID) [PMID 31280863]; KDF1 (BioGRID) [PMID 32239614]; KIF14 (BioGRID) [PMID 31586073]; KIF20A (BioGRID) [PMID 31586073]; KIF23 (BioGRID) [PMID 31586073]; KRAS (IntAct/BioGRID) [PMID 30194290, 34079125]; KTN1 (BioGRID) [PMID 34079125]; LAMP1 (IntAct/BioGRID) [PMID 29568061, 34079125]; LAMP2 (BioGRID) [PMID 34079125]; LAMP3 (BioGRID) [PMID 34079125]; LARP7 (BioGRID) [PMID 29845934]; LBR (BioGRID) [PMID 34079125]; LEMD3 (BioGRID) [PMID 34079125]; LGALS3 (BioGRID) [PMID 24755837].
CKAP4 interacts with LINC01554 (BioGRID) [PMID 30809309]; LMAN1 (BioGRID) [PMID 34079125]; LMBR1L (BioGRID) [PMID 31073040]; LMF2 (BioGRID) [PMID 34079125]; LMNB1 (BioGRID) [PMID 34079125]; LNPK (BioGRID) [PMID 34079125]; LOXL2 (BioGRID) [PMID 31409639]; LPAR1 (IntAct/BioGRID) [PMID 26186194, 28514442, 33961781]; LRPAP1 (BioGRID) [PMID 24981860]; LRRC59 (BioGRID) [PMID 32788342, 34079125]; LRRK2 (IntAct) [PMID 31046837]; LSG1 (BioGRID) [PMID 34079125]; LYAR (BioGRID) [PMID 24981860]; LYPD3 (IntAct/BioGRID) [PMID 26186194, 28514442, 33961781]; LYPD6 (IntAct/BioGRID) [PMID 26186194, 28514442]; MACO1 (BioGRID) [PMID 34079125]; MALL (BioGRID) [PMID 33961781]; MAPT (IntAct/BioGRID) [PMID 35063084, 36634849]; MARCHF5 (BioGRID) [PMID 32877691]; MARCKS (BioGRID) [PMID 34079125]; MAST3 (IntAct/BioGRID) [PMID 25852190]; MBNL1 (BioGRID) [PMID 33961781]; MBOAT7 (BioGRID) [PMID 34079125]; MCM2 (BioGRID) [PMID 25963833]; MECP2 (BioGRID) [PMID 24981860].
CKAP4 interacts with MED21 (IntAct/BioGRID) [PMID 28514442, 33961781]; MEN1 (BioGRID) [PMID 35850772]; MEPCE (BioGRID) [PMID 29845934]; MIA3 (BioGRID) [PMID 34079125]; MLH1 (IntAct/BioGRID) [PMID 20706999]; MMGT1 (IntAct/BioGRID) [PMID 26496610, 27342126, 34079125]; MOV10 (BioGRID) [PMID 22658674]; MST1R (IntAct/BioGRID) [PMID 35384245]; MTDH (BioGRID) [PMID 34079125]; MTX1 (BioGRID) [PMID 31536960]; MUSK (IntAct/BioGRID) [PMID 35384245]; MVP (BioGRID) [PMID 21988832]; MXRA7 (BioGRID) [PMID 34079125]; MYC (IntAct/BioGRID) [PMID 21150319, 29467282, 35013218]; MYCN (BioGRID) [PMID 35013218]; NAPA (IntAct) [PMID 28877994]; NAPG (IntAct) [PMID 28877994]; NBR1 (BioGRID) [PMID 33545068]; NCBP2 (IntAct) [PMID 32960270]; NCBP3 (IntAct) [PMID 32960270]; NDC1 (BioGRID) [PMID 34079125]; NDUFB7 (BioGRID) [PMID 21988832]; NEIL3 (BioGRID) [PMID 35031058]; NEMP1 (BioGRID) [PMID 34079125]; NEURL1 (IntAct/BioGRID) [PMID 30021884].
CKAP4 interacts with NFX1 (BioGRID) [PMID 31059266]; NFXL1 (BioGRID) [PMID 34079125]; NKX3-1 (BioGRID) [PMID 18816836]; NOP56 (BioGRID) [PMID 34079125]; NOS1 (IntAct/BioGRID) [PMID 30021884]; NOTCH2 (BioGRID) [PMID 34079125]; NPC1 (BioGRID) [PMID 33144569]; NR3C1 (BioGRID) [PMID 28611094]; NRAS (IntAct/BioGRID) [PMID 30194290]; NRSN1 (BioGRID) [PMID 33961781]; NSDHL (BioGRID) [PMID 34079125]; NTRK1 (IntAct/BioGRID) [PMID 25921289, 35384245]; NUDT21 (BioGRID) [PMID 24981860]; NUP133 (BioGRID) [PMID 34079125]; NUP155 (BioGRID) [PMID 34079125]; NUP98 (BioGRID) [PMID 34079125]; NXF1 (BioGRID) [PMID 22658674]; OBSL1 (BioGRID) [PMID 24711643]; OGT (BioGRID) [PMID 32994395]; OSBPL11 (BioGRID) [PMID 34079125]; OSBPL2 (BioGRID) [PMID 34079125]; OSBPL8 (BioGRID) [PMID 34079125]; OSBPL9 (BioGRID) [PMID 34079125]; OTUB1 (IntAct) [PMID 26752685]; OTULINL (BioGRID) [PMID 31056421].
CKAP4 interacts with P2RY6 (IntAct/BioGRID) [PMID 30833792]; PANX1 (BioGRID) [PMID 34079125]; PARP1 (BioGRID) [PMID 35271311]; PCM1 (BioGRID) [PMID 35384245]; PDCL (BioGRID) [PMID 34079125]; PDE3B (BioGRID) [PMID 34079125]; PDGFRA (IntAct/BioGRID) [PMID 35384245]; PDGFRB (IntAct/BioGRID) [PMID 35384245]; PDHA1 (IntAct/BioGRID) [PMID 29128334]; PDIA4 (BioGRID) [PMID 34079125]; PDIA6 (BioGRID) [PMID 24981860]; PDZD8 (BioGRID) [PMID 34079125]; PER2 (BioGRID) [PMID 35122331]; PGRMC1 (BioGRID) [PMID 34079125, 35271311]; PGRMC2 (BioGRID) [PMID 34079125]; PHB1 (BioGRID) [PMID 27025967]; PHF11 (BioGRID) [PMID 33961781]; PHGDH (IntAct) [PMID 28877994]; PIGT (BioGRID) [PMID 33961781]; PIH1D1 (BioGRID) [PMID 28515276]; PIK3R1 (BioGRID) [PMID 27322059]; PINK1 (BioGRID) [PMID 33961781]; PIP4K2A (BioGRID) [PMID 24981860]; PKMYT1 (BioGRID) [PMID 34079125]; PKN2 (IntAct/BioGRID) [PMID 26496610].
CKAP4 interacts with PLAT (HPRD) [PMID 12913003]; PLEKHA4 (BioGRID) [PMID 31091453]; PLEKHA7 (IntAct) [PMID 28877994]; PLGRKT (IntAct) [PMID 29568061]; PMAIP1 (BioGRID) [PMID 32913203]; POR (BioGRID) [PMID 34079125]; PPIL4 (BioGRID) [PMID 24981860]; PPP1R15A (IntAct) [PMID 29109149]; PRAF2 (BioGRID) [PMID 34079125]; PREB (BioGRID) [PMID 34079125]; PRELP (IntAct/BioGRID) [PMID 26186194, 28514442, 33961781]; PRKCZ (BioGRID) [PMID 25852190]; PRKN (BioGRID) [PMID 24244333, 35509820]; PRPF8 (BioGRID) [PMID 28515276]; PSPC1 (BioGRID) [PMID 24981860, 35271311]; PTDSS1 (BioGRID) [PMID 34079125]; PTEN (BioGRID) [PMID 29117568]; PTPN1 (BioGRID) [PMID 32877691, 34079125]; PTPN2 (BioGRID) [PMID 34079125]; PTPRH (BioGRID) [PMID 28675297]; PTRH2 (BioGRID) [PMID 29568061]; PXMP2 (BioGRID) [PMID 34079125]; PXN (BIND) [PMID 15163412]; RAB11A (BioGRID) [PMID 34079125, 37232246]; RAB35 (BioGRID) [PMID 34079125].
CKAP4 interacts with RAB3B (BioGRID) [PMID 34079125]; RAB3GAP1 (BioGRID) [PMID 34079125]; RAB3GAP2 (BioGRID) [PMID 34079125]; RAB40B (BioGRID) [PMID 33999101]; RAB4A (BioGRID) [PMID 34079125]; RAB5A (BioGRID) [PMID 34079125]; RAB5C (IntAct/BioGRID) [PMID 26496610, 34079125]; RAB7A (IntAct/BioGRID) [PMID 26496610, 34079125, 34432599]; RAB9A (IntAct/BioGRID) [PMID 29568061, 34079125]; RABL3 (BioGRID) [PMID 34079125]; RAC1 (BioGRID) [PMID 31871319]; RAC2 (BioGRID) [PMID 31871319]; RAC3 (BioGRID) [PMID 31871319]; RAF1 (BioGRID) [PMID 36244648]; RAMP3 (BioGRID) [PMID 33961781]; RANBP9 (BioGRID) [PMID 34383978, 35833506]; RB1CC1 (BioGRID) [PMID 34226595]; RBM25 (BioGRID) [PMID 24981860]; RECQL4 (BioGRID) [PMID 29229926]; REEP2 (BioGRID) [PMID 34079125]; REEP5 (BioGRID) [PMID 34079125]; RET (IntAct/BioGRID) [PMID 35384245]; RETREG1 (BioGRID) [PMID 34079125]; RGS3 (IntAct/BioGRID) [PMID 28514442, 33961781]; RHBDD1 (BioGRID) [PMID 31177093].
CKAP4 interacts with RHBDF2 (BioGRID) [PMID 31177093]; RHOA (BioGRID) [PMID 31871319]; RHOC (BioGRID) [PMID 31871319]; RHOD (BioGRID) [PMID 31871319]; RHOF (BioGRID) [PMID 31871319]; RHOG (BioGRID) [PMID 31871319]; RHOH (BioGRID) [PMID 31871319]; RHOJ (BioGRID) [PMID 31871319]; RHOT2 (BioGRID) [PMID 32877691]; RIN3 (IntAct/BioGRID) [PMID 32552912]; RINT1 (BioGRID) [PMID 34079125]; RMDN3 (BioGRID) [PMID 32877691, 34079125]; RND1 (BioGRID) [PMID 31871319]; RND2 (BioGRID) [PMID 31871319]; RND3 (BioGRID) [PMID 31871319]; RNF144A (IntAct/BioGRID) [PMID 26186194, 28514442, 33961781]; RNF4 (BioGRID) [PMID 29180619]; RNF8 (BioGRID) [PMID 35831895]; ROS1 (IntAct/BioGRID) [PMID 35384245]; RPL31 (BioGRID) [PMID 34079125]; RPN1 (IntAct/BioGRID) [PMID 28877994, 34079125]; RPN2 (BioGRID) [PMID 34079125]; RPRD1B (IntAct) [PMID 28877994]; RPS16 (BioGRID) [PMID 35271311]; RPSA (IntAct) [PMID 28877994].
CKAP4 interacts with RRBP1 (IntAct/BioGRID) [PMID 28877994, 34079125]; RSPRY1 (IntAct) [PMID 28877994]; RTN1 (BioGRID) [PMID 34079125]; RTN3 (BioGRID) [PMID 34079125]; RTN4 (BioGRID) [PMID 34079125]; RTN4R (IntAct/BioGRID) [PMID 28514442, 33961781]; S1PR1 (BioGRID) [PMID 33961781]; SAAL1 (BioGRID) [PMID 33961781]; SAFB (IntAct) [PMID 28877994]; SARAF (BioGRID) [PMID 33961781]; SCD (BioGRID) [PMID 34079125]; SCD5 (BioGRID) [PMID 34079125]; SCFD1 (BioGRID) [PMID 34079125]; SCYL1 (BioGRID) [PMID 34079125]; SDC3 (BioGRID) [PMID 28675297]; SDC4 (IntAct) [PMID 28877994]; SDHA (IntAct/BioGRID) [PMID 29128334]; SEC13 (IntAct) [PMID 28877994]; SEC22B (BioGRID) [PMID 34079125]; SEC23A (IntAct) [PMID 28877994]; SEC23B (IntAct) [PMID 28877994]; SEC24C (IntAct) [PMID 28877994]; SEC61B (BioGRID) [PMID 32788342, 34079125]; SEC62 (BioGRID) [PMID 34079125]; SEC63 (BioGRID) [PMID 33957083, 34079125].
CKAP4 interacts with SEH1L (IntAct) [PMID 28877994]; SELENOS (BioGRID) [PMID 25008318, 34079125]; SEMA7A (IntAct/BioGRID) [PMID 28514442, 28877994, 33961781]; SENP2 (BioGRID) [PMID 34079125]; SEPHS1 (IntAct) [PMID 28877994]; SEPTIN2 (IntAct) [PMID 28877994]; SEPTIN7 (IntAct) [PMID 28877994]; SERINC2 (BioGRID) [PMID 33961781]; SERPINH1 (IntAct) [PMID 28877994]; SET (IntAct) [PMID 28877994]; SETD1A (IntAct) [PMID 28877994]; SF1 (IntAct) [PMID 28877994]; SFPQ (IntAct) [PMID 28877994]; SGF29 (IntAct) [PMID 28877994]; SGTA (IntAct) [PMID 28877994]; SH3GL1 (IntAct) [PMID 28877994]; SH3KBP1 (IntAct/BioGRID) [PMID 19531213, 28877994]; SHKBP1 (IntAct) [PMID 28877994]; SIPA1L3 (IntAct) [PMID 28877994]; SKP1 (IntAct/BioGRID) [PMID 27705803]; SLBP (IntAct) [PMID 28877994]; SLC12A2 (BioGRID) [PMID 34079125]; SLC16A11 (IntAct) [PMID 28666119]; SLC25A24 (IntAct/BioGRID) [PMID 30021884]; SLC25A46 (BioGRID) [PMID 32877691].
CKAP4 interacts with SLC33A1 (IntAct/BioGRID) [PMID 26496610, 34079125]; SLC39A4 (IntAct/BioGRID) [PMID 26186194, 28514442, 33961781]; SLC4A7 (BioGRID) [PMID 34079125]; SLC6A15 (BioGRID) [PMID 34079125]; SLC6A8 (BioGRID) [PMID 34079125]; SLC7A1 (IntAct/BioGRID) [PMID 28514442, 33961781]; SLFN11 (BioGRID) [PMID 33536335, 33863777]; SMCR8 (BioGRID) [PMID 34079125]; SMIM12 (BioGRID) [PMID 34079125]; SMN1 (IntAct) [PMID 28877994]; SMN2 (IntAct) [PMID 28877994]; SMPD4 (BioGRID) [PMID 34079125]; SMTN (IntAct) [PMID 28877994]; SNAP29 (BioGRID) [PMID 34079125]; SNAP47 (BioGRID) [PMID 34079125]; SND1 (BioGRID) [PMID 34079125]; SNRNP70 (IntAct) [PMID 28877994]; SNW1 (IntAct) [PMID 28877994]; SNX19 (BioGRID) [PMID 34079125]; SNX9 (IntAct) [PMID 28877994]; SOAT1 (BioGRID) [PMID 34079125]; SORBS1 (IntAct) [PMID 28877994]; SORBS2 (IntAct) [PMID 28877994]; SOX2 (BioGRID) [PMID 34732716]; SP100 (IntAct/BioGRID) [PMID 24981860].
CKAP4 interacts with SPCS2 (BioGRID) [PMID 34079125]; SPINT1 (IntAct) [PMID 28877994]; SPRTN (BioGRID) [PMID 23254330, 33567341]; SPTAN1 (IntAct) [PMID 28877994]; SPTBN1 (IntAct) [PMID 28877994]; SQSTM1 (IntAct/BioGRID) [PMID 28877994, 30581152]; SRC (IntAct) [PMID 28877994]; SRP54 (BioGRID) [PMID 34079125]; SRP72 (BioGRID) [PMID 34079125]; SRPRA (BioGRID) [PMID 34079125]; SRRM2 (IntAct) [PMID 28877994]; SRRT (IntAct) [PMID 28877994]; SSMEM1 (IntAct/BioGRID) [PMID 28514442]; SSR1 (IntAct/BioGRID) [PMID 28877994, 34079125]; SSUH2 (BioGRID) [PMID 33961781]; ST7 (BioGRID) [PMID 29395067, 34079125]; STAU1 (BioGRID) [PMID 30948266, 36232890]; STBD1 (BioGRID) [PMID 34079125]; STIM1 (BioGRID) [PMID 34079125]; STIM2 (BioGRID) [PMID 34079125]; STIP1 (BioGRID) [PMID 33239621]; STOML2 (IntAct) [PMID 28877994]; STON2 (IntAct) [PMID 28877994]; STS (IntAct/BioGRID) [PMID 28514442, 33961781]; STT3B (IntAct/BioGRID) [PMID 34079125, 35384245].
CKAP4 interacts with STX18 (BioGRID) [PMID 34079125]; STX4 (BioGRID) [PMID 34079125]; STX5 (BioGRID) [PMID 34079125]; STX6 (BioGRID) [PMID 34079125]; STX7 (BioGRID) [PMID 34079125]; STYK1 (IntAct/BioGRID) [PMID 35384245]; SYAP1 (BioGRID) [PMID 34079125]; SYNE1 (BioGRID) [PMID 34079125]; SYNE2 (BioGRID) [PMID 34079125]; SYNE3 (BioGRID) [PMID 34079125]; SYVN1 (BioGRID) [PMID 31056421]; TACC1 (BioGRID) [PMID 34079125]; TACO1 (BioGRID) [PMID 24981860]; TAF1 (IntAct/BioGRID) [PMID 30021884]; TAPT1 (BioGRID) [PMID 34079125]; TCTN1 (IntAct/BioGRID) [PMID 26638075]; TCTN2 (IntAct/BioGRID) [PMID 26638075]; TCTN3 (IntAct/BioGRID) [PMID 26638075]; TECTB (BioGRID) [PMID 33961781]; TENT5C (BioGRID) [PMID 32963011]; TEX2 (BioGRID) [PMID 34079125]; TEX264 (BioGRID) [PMID 34079125]; TFAM (IntAct) [PMID 22453275]; TFRC (BioGRID) [PMID 34709727]; TGOLN2 (IntAct/BioGRID) [PMID 29568061, 35696571].
CKAP4 interacts with THOC7 (BioGRID) [PMID 21988832]; THUMPD3 (BioGRID) [PMID 34079125]; TMA16 (BioGRID) [PMID 24981860]; TMCO1 (BioGRID) [PMID 34079125]; TMEM106B (BioGRID) [PMID 33545068]; TMEM131 (BioGRID) [PMID 34079125]; TMEM131L (BioGRID) [PMID 34079125]; TMEM169 (BioGRID) [PMID 33961781]; TMEM17 (IntAct/BioGRID) [PMID 26638075]; TMEM199 (BioGRID) [PMID 34079125]; TMEM209 (BioGRID) [PMID 34079125]; TMEM214 (BioGRID) [PMID 34079125]; TMEM216 (IntAct/BioGRID) [PMID 26638075]; TMEM237 (IntAct/BioGRID) [PMID 26638075]; TMEM38B (BioGRID) [PMID 34079125]; TMEM63B (IntAct/BioGRID) [PMID 26496610]; TMEM67 (IntAct/BioGRID) [PMID 26638075]; TMEM9 (BioGRID) [PMID 34079125]; TMPO (BioGRID) [PMID 28902428, 34079125]; TMPRSS11B (BioGRID) [PMID 34709727]; TMPRSS2 (BioGRID) [PMID 34709727]; TMT1A (BioGRID) [PMID 34079125]; TMX1 (BioGRID) [PMID 34079125]; TMX4 (BioGRID) [PMID 34079125]; TNFRSF10B (IntAct/BioGRID) [PMID 26186194, 28514442].
CKAP4 interacts with TOMM22 (IntAct/BioGRID) [PMID 29568061]; TOR1AIP1 (BioGRID) [PMID 34079125]; TOR1AIP2 (BioGRID) [PMID 34079125]; TOR3A (BioGRID) [PMID 33961781]; TP53 (BioGRID) [PMID 25144556]; TPTE (IntAct/BioGRID) [PMID 27880917]; TRHDE (IntAct/BioGRID) [PMID 30021884]; TRIM13 (IntAct/BioGRID) [PMID 28514442, 34079125]; TRIM37 (BioGRID) [PMID 33194618]; TRIM67 (BioGRID) [PMID 36215168]; TRPM7 (BioGRID) [PMID 34079125]; TSNAX (BioGRID) [PMID 21988832]; TSPAN15 (IntAct) [PMID 26686862]; TSPAN5 (IntAct) [PMID 26686862]; TUBA1C (BioGRID) [PMID 34079125]; TYRO3 (BioGRID) [PMID 35384245]; TYW1 (BioGRID) [PMID 34079125]; UBB (BioGRID) [PMID 34079125]; UBE2J1 (BioGRID) [PMID 34079125]; UBXN4 (BioGRID) [PMID 34079125]; UBXN8 (BioGRID) [PMID 34079125]; UFL1 (BioGRID) [PMID 32807901, 34079125]; ULK2 (IntAct) [PMID 20562859]; UNC93B1 (IntAct/BioGRID) [PMID 30833792]; UPK1A (BioGRID) [PMID 33961781].
CKAP4 interacts with USE1 (BioGRID) [PMID 34079125]; USP10 (BioGRID) [PMID 32382008]; USP33 (BioGRID) [PMID 34079125]; USP50 (IntAct/BioGRID) [PMID 19615732]; VANGL1 (BioGRID) [PMID 34079125]; VAPA (IntAct/BioGRID) [PMID 26496610, 34079125, 35271311]; VAPB (BioGRID) [PMID 34079125, 35271311]; VAV3 (BioGRID) [PMID 32203420]; VCL (BIND) [PMID 15163412]; VDAC1 (BioGRID) [PMID 31536960]; VEZT (BioGRID) [PMID 34079125]; VIRMA (BioGRID) [PMID 29507755]; VMP1 (BioGRID) [PMID 34079125]; VRK2 (BioGRID) [PMID 34079125]; VSIG8 (BioGRID) [PMID 33961781]; VWF (IntAct/BioGRID) [PMID 30021884]; WASHC3 (BioGRID) [PMID 21988832]; WDR41 (BioGRID) [PMID 34079125]; WDR5 (BioGRID) [PMID 33022573]; WIF1 (BioGRID) [PMID 33961781]; WWOX (BioGRID) [PMID 30619736]; WWP2 (BioGRID) [PMID 31048545]; XRCC3 (IntAct/BioGRID) [PMID 26496610]; YIF1B (IntAct/BioGRID) [PMID 28514442, 33961781]; YKT6 (BioGRID) [PMID 34079125].
CKAP4 interacts with ZBTB18 (IntAct) [PMID 35800763]; ZC3H18 (BioGRID) [PMID 29298432]; ZC3HAV1 (BioGRID) [PMID 34079125]; ZDHHC5 (IntAct) [PMID 31402609]; ZEB1 (BioGRID) [PMID 34462429]; ZNF598 (BioGRID) [PMID 28685749]; ZNF622 (BioGRID) [PMID 34079125]; ZNF830 (IntAct/BioGRID) [PMID 30021884]; ZRANB1 (BioGRID) [PMID 35944360].